Organism: Rattus norvegicus
Source: Gene Ontology annotations
Aspect: molecular function
Evidence codes: EXP inferred from experiment; IBA biological aspect of ancestor; IDA direct assay; IEA electronic annotation; IMP mutant phenotype; ISO sequence orthology; ISS sequence or structural similarity; TAS traceable author statement

Genes annotated directly (23):
- Anpep: enables, IDA PMID:16537183; IDA PMID:16619500; IEA
- Blmh (bleomycin hydrolase): enables, IBA; ISO
- Ctsh (cathepsin H): enables, IDA PMID:1483460; IEA; ISO
- Ctsl (cathepsin L): enables, IDA PMID:11687729; IDA PMID:11788364; IDA PMID:8702598
- Dnpep: enables, IEA
- Enpep: enables, IDA PMID:10978538; IDA PMID:16537183; ISO
- Erap1: enables, IMP PMID:10824104; ISS; IEA; ISO
- Jmjd7 (jumonji domain containing 7): enables, IEA; ISO
- Kdm8 (lysine demethylase 8): enables, ISO
- Lap3: enables, EXP PMID:12675513; IEA; ISS
- Lnpep: enables, IDA PMID:16619500; IMP PMID:16619500; IMP PMID:16771832; IMP PMID:16967782; 3 more
- Lta4h (leukotriene A4 hydrolase): enables, ISS; IBA; IEA; ISO
- Metap1: enables, IEA; ISO
- Metap2: enables, ISS; IBA; ISO
- Naaladl1 (N-acetylated alpha-linked acidic dipeptidase-like 1): enables, ISS; ISO
- Npepps: enables, IDA PMID:12718438; IEA; ISO
- Plbd1 (phospholipase B domain containing 1): enables, ISS; IEA; ISO
- Rnpep: enables, IDA PMID:16537183; IDA PMID:8940051; IDA PMID:9405297; IEA
- Tpp2 (tripeptidyl peptidase 2): enables, ISS; ISO
- Trhde (thyrotropin-releasing hormone degrading enzyme): enables, TAS PMID:11856362; IEA
- Xpnpep1: enables, IDA PMID:10095056; IEA; ISO
- Xpnpep2: enables, EXP PMID:7669781; IEA; ISO
- Xpnpep3: enables, IEA; ISS; IBA; ISO

Shown not to apply (1):
- Cndp1 (carnosine dipeptidase 1): enables, ISO

Further genes annotated to more specific terms (9):
Mmp16, Mmp14, Pepd, Rnpepl1, AABR07002969.1, Actmap, Aopep, F11, Metap1d

GO term: aminopeptidase activity
Catalysis of the hydrolysis of a single N-terminal amino acid residue from a polypeptide chain.
Identifier: GO:0004177
Parent terms: is a exopeptidase activity
Child terms with annotated genes: glutamyl aminopeptidase activity (1); initiator methionyl aminopeptidase activity (5); alanyl aminopeptidase activity (2); tripeptide aminopeptidase activity (1); cysteine-type aminopeptidase activity (2); metalloaminopeptidase activity (22); serine-type aminopeptidase activity (1)
